subjective
Homo sapiens, Harmonizome dataset GeneRIF Biological Term Annotations

Set type: biological term
Association: gene-biological term associations from literature-supported statements describing functions of genes
Measurement: association by literature curation

Genes (21):
- MMP2 (matrix metallopeptidase 2)
- APOE (apolipoprotein E)
- CHRNB2 (cholinergic receptor nicotinic beta 2 subunit)
- CHRNA6 (cholinergic receptor nicotinic alpha 6 subunit)
- DRD4 (dopamine receptor D4)
- PYY (peptide YY)
- CCK (cholecystokinin)
- MAOA (monoamine oxidase A)
- ADORA2A (adenosine A2a receptor)
- CHRNB3 (cholinergic receptor nicotinic beta 3 subunit)
- SLC6A4 (solute carrier family 6 member 4)
- ADRB2 (adrenoceptor beta 2)
- GABRA2 (gamma-aminobutyric acid type A receptor subunit alpha2)
- OPRM1 (opioid receptor mu 1)
- ANKK1 (ankyrin repeat and kinase domain containing 1)
- INS (insulin)
- BDNF (brain derived neurotrophic factor)
- COMT (catechol-O-methyltransferase)
- CLOCK (clock circadian regulator)
- APP (amyloid beta precursor protein)
- HTR2A (5-hydroxytryptamine receptor 2A)
